crb1
Homo sapiens, Harmonizome dataset GeneRIF Biological Term Annotations

crumbs family member 1, photoreceptor morphogenesis associated. This gene encodes a protein which is similar to the Drosophila crumbs protein and localizes to the inner segment of mammalian photoreceptors. In Drosophila crumbs localizes to the stalk of the fly photoreceptor and may be a component of the molecular scaffold that controls proper development of polarity in the eye. Mutations in this gene are associated with a severe form of retinitis pigmentosa, RP12, and with Leber congenital amaurosis. Alternate splicing results in multiple transcript variants, some protein coding and some non-protein coding.[provided by RefSeq, Apr 2012] (NCBI Entrez Gene Database, 23418)

Set type: biological term
Association: gene-biological term associations from literature-supported statements describing functions of genes
Measurement: association by literature curation

Genes (9):
- CRB3 (crumbs cell polarity complex component 3)
- SPATA7 (spermatogenesis associated 7)
- RPE65 (retinoid isomerohydrolase RPE65)
- CRB1 (crumbs cell polarity complex component 1)
- RPGRIP1 (RPGR interacting protein 1)
- AIPL1 (AIP like 1 HSP90 co-chaperone)
- CRB2 (crumbs cell polarity complex component 2)
- ABCA4 (ATP binding cassette subfamily A member 4)
- GUCY2D (guanylate cyclase 2D, retinal)
